15284443-Table6
Homo sapiens, Harmonizome dataset GeneSigDB Published Gene Signatures

Study: PMID:15284443
Link: http://genesigdb.org/genesigdb/signaturedetail.jsp?signatureId=15284443-Table6
Set type: PubMedID
Association: gene-PubMedID associations by PubMedID of publication reporting gene signature
Measurement: association by data aggregation

Genes (64):
MIR100, MIR103A1, MIR103A2, MIR107, MIR10A, MIR10B, MIR125A, MIR125B2, MIR127, MIR130A, MIR132, MIR133A1, MIR134, MIR136, MIR139, MIR140, MIR141, MIR144, MIR153-2, MIR154, MIR155, MIR17, MIR181C, MIR183, MIR184,
MIR187, MIR188, MIR191, MIR199A1, MIR199A2, MIR19A, MIR19B2, MIR200A, MIR202, MIR203A, MIR204, MIR205, MIR21, MIR211, MIR215, MIR217, MIR218-2, MIR22, MIR221, MIR222, MIR223, MIR224, MIR23A, MIR23B, MIR24-1,
MIR24-2, MIR25, MIR26B, MIR27A, MIR27B, MIR29B2, MIR29C, MIR30A, MIR30B, MIR30D, MIR32, MIR33B, MIR7-3, MIRLET7G
